Pathway: prostate cancer pathway
Species: Homo sapiens
Database: Rat Genome Database Pathway Ontology annotations
Description: Prostate cancer is a frequent form of cancer in men over the age of fifty. It is usually asymptomatic but when in an advanced stage, it may spread to other parts of the body, causing symptoms others than those sometimes observed. Several susceptibility as well as defective genes have been identified.
Identifier: PW:0000609
Synonyms: familial prostate cancer pathway; hereditary prostate cancer pathway; malignant tumor of the prostate pathway; prostatic cancer pathway
Parent terms: is a urogenital cancer pathway
Evidence codes: IEA electronic annotation; TAS traceable author statement

Genes annotated directly (6):
- AR (androgen receptor): TAS PMID:18008377; TAS PMID:23759327; IEA from KEGG
- NCOA2 (nuclear receptor coactivator 2): TAS PMID:23759327
- NCOR2 (nuclear receptor corepressor 2): TAS PMID:23759327
- PIK3CA (phosphatidylinositol-4,5-bisphosphate 3-kinase catalytic subunit alpha): TAS PMID:23759327; IEA from KEGG
- PTEN (phosphatase and tensin homolog): TAS PMID:18008377; TAS PMID:23759327; IEA from KEGG
- TP53 (tumor protein p53): TAS PMID:23759327; IEA from KEGG

Genes annotated directly: IEA from KEGG (85):
FGFR1, RAF1, RELA, MAP2K2, SRD5A2, INSRR, KRAS, E2F1, BRAF, INS, PIK3CG, CREB3L1, EP300, PIK3R5, NRAS, IGF1R, KLK3, CREB3L3, CTNNB1, MDM2, E2F2, PDGFB, MAPK3, NFKB1, HSP90AB1,
NFKBIA, CDKN1A, TCF7, BAD, GSTP1, CCNE2, CDK2, E2F3, IGF1, CDKN1B, MAPK1, AKT3, GRB2, PIK3R2, TGFA, CREBBP, CHUK, CCND1, BCL2, MTOR, TCF7L1, PIK3R3, SOS1, TCF7L2, ERBB2,
HRAS, IKBKB, RB1, EGFR, AKT2, AKT1, PDGFC, CREB1, PDGFA, CCNE1, PDGFD, EGF, SOS2, FOXO1, HSP90AA1, FGFR2, MAP2K1, CREB3L2, HSP90B1, LEF1, CREB3L4, CREB5, PIK3CD, PDGFRA, PIK3CB,
PDPK1, NKX3-1, CREB3, CASP9, PDGFRB, ATF4, GSK3B, PIK3R1, ARAF, IKBKG
